Gene list: inclusion body
Species: Homo sapiens
Database: Harmonizome dataset COMPARTMENTS Text-mining Protein Localization Evidence Scores
Description: A discrete intracellular part formed of aggregated molecules such as proteins or other biopolymers. (Gene Ontology, GO_0016234)
Set type: cellular component
Association: protein-cellular component associations from automated text-mining of biomedical literature
Measurement: association by text-mining

Genes (797):
GNE, VCP, IGHV3-30, TARDBP, FUS, SNCAIP, HTT, HDAC6, MYH9, MAPT, C9orf72, HSPD1, ATXN3, CRYAB, SQSTM1, ZNF79, EPM2A, TMPRSS15, TXN, HSPA4, NHLRC1, GRN, LRRK2, SNCA, LYZ,
SNCB, SERPINB1, IGKV1-17, ABHD14A, SOD2, OPTN, SERPINI1, CST3, UBQLN2, CLPB, ATXN2, TPPP, CPB1, ATXN1, PRKN, PRNP, BAG3, CPA6, CHMP2B, TP53INP1, TSPO, TRIM50, DCLK3, BBS2, SPINK13,
P4HB, PPP1R12A, RBM33, CD79A, KRT8, CNTN5, KRTAP10-4, TIPRL, ALPG, ALPL, ACP3, ALPP, IFNA2, GH1, FTL, RNF19A, DNAJB1, ANP32A, HSP90AA1, SNCG, APP, PSMC4, LTB, MYOT, HSPB8,
PLAT, TH, UBA52, PLEKHG4, APOE, IFNA8, NUB1, TGM2, FTH1, RRM1, UBE2S, IFNE, ANG, RBM45, B2M, UBE2H, ASRGL1, PSEN1, INA, LXN, NDUFB11, BACE2, SIGMAR1, ALB, PHF1,
EOLA2, CSN1S1, CD96, CDC14A, PMP22, DHFR, GYPC, ACAA2, IL2, NPL, TNFSF18, TRHDE, KRT18, SSBP2, GLB1, HBB, UBQLN1, LAMP2, DPYS, UBE2K, CLPP, IFNA1, ALAD, IL13, DNAH8,
ARHGEF28, GSTA3, GSTA4, GSTA2, HEXA, CSF3, HLA-A, GSTA1, GFAP, UBB, MAP4, TNF, HSPB3, RENBP, HSPA8, ASB10, KEL, SYP, PRMT8, IL6, HOOK2, INS, DISC1, MAP2, ACAA1,
NIFK, RD3, CD4, B4GALT1, ENO2, SLC30A6, ATG7, UBC, BZW1, FRMD6, THPO, PABPN1, TNFRSF11A, CDK5, PINK1, HNRNPA1, RNASE1, SIAH1, COPS8, HSF1, COL4A2, RPS27A, CD68, PPP1R3C, IL3,
ARSB, PFDN5, CFTR, NBR1, LECT2, CASP3, PLA2G1B, PARK7, PLA2G2A, PSAP, PLG, CSF2, BCHE, ADGRL3, ERVW-1, PROS2P, LEP, TG, HBQ1, FBXW7, ADAMTS18, BSPH1, PIK3C2A, SMPDL3B, DEPP1,
HNRNPA2B1, PCSK1N, HDAC9, CANX, HOXC11, HBA1, IL21, ESD, BACE1, CCDC62, GLG1, LRRK1, HBA2, MBP, ITFG1, CDC34, MGAM, CTRL, HBZ, GALNT15, DES, TP53, FGF2, RAB9B, GUSB,
CRY1, B4GALT4, SIK1, PLA2G2D, ARTN, PLSCR1, TFRC, NNAT, ESCO2, KRAS, LDB3, LRAT, CSTB, IGF1, AFP, IL4, SCN2A, CTSD, TGS1, SOD3, IL24, RNASE2, NALF2, MAP1S, TNFRSF21,
YWHAQ, SOD1, BECN1, TPMT, PSMA5, HLA-B, DNAJB6, ATP13A2, MX1, MYH2, RRM2, TGM1, LBR, PDGFRL, BMP2, MMP26, REV3L, ELANE, MB, LAMP1, TUBA1A, AR, METAP2, PACRG, MX2,
TNFSF10, MTOR, POMC, DCTN1, PABPC1, CRYAA, MMP12, SERPINC1, PRND, TNFSF14, PALM, TF, CANT1, AP2M1, DESI2, CTLA4, LINGO1, RNASEH2A, XYLB, GNPNAT1, PPT1, CP, GREM2, CALCA, NGF,
TIMP2, DAO, DEFB1, CDK1, CLEC4G, MDK, KIR2DL3, HES4, SETX, COL18A1, PRL, CLEC17A, BCO1, DAG1, PRMT1, B4GALT7, CST4, APOM, ST13, FLNC, PPBPP1, LILRB4, TAF15, TST, ASNS,
RPL23, PFDN2, CASP4, MAP1B, BPI, GNRH1, TYMS, SIRT2, PML, DHRS2, BANF1, SYVN1, IL21R, CSNK2A1, PLEKHA3, RHO, DECR1, COL26A1, ELOVL4, BCOR, UBE2G2, IFNB1, PLA2G10, MARK4, UCP1,
MOG, MMP7, PCBP4, MCOLN1, FGL1, TPH1, ADAD1, CDK5RAP1, ARL6IP1, TGFB1, UBE3A, CHSY3, RAF1, FLT3, ZFAND5, FN1, SMOC1, RPE65, IGF2, SERPINE1, LGMN, ENDOU, FDX1, CARD6, CSN2,
TSKU, NPLOC4, CHSY1, LEPR, MMP8, TDRD9, SMUG1, RXFP4, KRT15, PHB2, FGF21, BEST1, METAP1, USP9X, CTSB, TFPI2, ACHE, FLNA, SERPINA2, ASPA, TTC39A, SLC25A3, SELPLG, COX8A, YIPF4,
UBXN6, GALE, DEFB104B, IL18, IDUA, ITPKC, TARS1, GOT2, PTH1R, USP14, GSK3B, TYR, TDRD6, PTPRC, SRI, CRABP1, EGFR, DNTT, GCG, DEFB105B, C3, C1R, NDUFAB1, HRAS, SIAH2,
KLKB1, MYO5B, DMD, CACNA1A, SPG11, PSEN2, IL5, SST, IL15, SEPTIN5, ALAS1, CHGA, IFNG, HAND1, HPX, GH2, INSL5, REN, TNFSF13B, ACSS2, CRY2, HTRA2, BRSK2, PPP3R1, CDC14B,
CLTB, CDC20, NIM1K, CDC6, RIC3, GSTZ1, PDXP, TCN2, HERC2, POMGNT1, GPR15, PIM1, ATR, TFG, REM1, CLU, CHKA, C19orf48P, PLK1, IGBP1, MSI1, FLI1, TAGLN3, UHRF2, TP73,
CAPN1, MCM5, S100G, NRL, OXT, CUX2, LRBA, BCL3, BATF2, FGR, DBF4, DGKZ, ODF2, CCS, MOGS, ACSL1, POU3F2, SCG2, ETFB, WEE1, RANBP1, FBXO8, DCD, HAP1, CYP2D6,
RTN4R, CHAT, F2, PTPA, SLC5A5, PSMA2, SMARCB1, TRIM37, FMR1, BRD3, LIG3, MNDA, CDT1, DYRK1A, GAD2, CYGB, NME1-NME2, LRP5, CEACAM6, EWSR1, GUCY2D, HK2, CD1D, APCS, ITGA2,
CGA, SPTA1, TGOLN2, SCNN1G, NDRG1, ESPL1, BSCL2, FBXO7, CEP57, PNMT, FXN, GGT2P, PRDX2, AKAP13, ABCC2, PPM1G, CSNK1D, GZMA, HDAC4, SDHA, RPS15A, CUL5, HAO1, HAO2, STUB1,
S100B, MYO6, PRF1, CNOT2, PGM2, NEUROD1, DVL1, MYBPC1, MAGED1, CFL2, MYEF2, GBA1, DCP1A, HSPBP1, RIPOR2, GSK3A, NTNG1, PFN3, PHB1, STIP1, EEF1D, UBD, CPSF4, KRT14, ABLIM1,
MAGEC1, SLC25A24, KLK6, FBXO17, PHF20, DOCK3, PRDX6, TDP2, DCTN2, DDX6, MMP10, AIMP2, SARS1, KRT16, HELT, SDC2, DBH, MAP3K10, TFE3, SEPTIN4, SPAST, NLRP7, RMND5A, SHC2, DAZAP1,
SLC30A2, GRIA2, UAP1, MARCHF7, AIPL1, EPS15L1, MRE11, TDRD7, GPT, GPSM1, CCP110, CTSF, OPTC, UBA1, TDRD1, RAB24, ATP7B, GYS1, CUL1, GSTM1, RAB11A, FIG4, NTNG2, ACRBP, KEAP1,
HSPB2, MAP1LC3B, COMT, UCHL1, RPL27, RBX1, RANBP9, GADD45B, UBE2D2, CTSH, MCF2, MYOC, BAG1, PSMD4, MUC4, VPS4A, RABEP1, EIF3K, GCDH, PVALB, PLCB1, HAVCR1, CD276, HGS, SP1,
SPART, MLANA, GRM7, GSTP1, SLC1A2, ADAMTS2, SLC17A6, UNG, XBP1, ALG1, LOX, NF2, CA1, SKP1, B3GAT1, LAD1, FOXC1, MAG, GOLPH3, RUNX3, LRSAM1, ARSL, CHGB, PMEL, CAMP,
VAC14, SULT1A3, DRD2, KRT7, CTNNA3, LITAF, JAK2, MEFV, SLC25A20, USP5, DPYSL2, SOX3, HSH2D, NFE2L2, ARSD, CD59, PSMC3, MET, POLDIP3, TBP, PAX8, GLO1, DLGAP1, PGM1, SUMF2,
PRMT3, NKX2-1, NPTN, AIF1, UGGT1, NUP62, EGLN3, WARS1, SFTPC, PLIN4, AGL, TOLLIP, SPA17, STXBP2, RAB32, SLC6A4, PSMB4, DNAJA1, SEPTIN8, MAOB, HTR1A, MPO, GOPC, ATP7A, TOR1A,
TOM1, SCNN1B, TLR8, AGA, GRK2, NASP, KITLG, CA13, DDX19B, STAT5B, UBA2, SULT2B1, EEA1, CTTN, CYP4V2, PXN, PLIN5, ATG4B, EIF4G1, TBX1, ATG14, PSMD14, HMGB2, ITCH, MT3,
TLR1, STRN, TBX3, EIF2S1, BCL6, MMUT, GUCY2C, CREBBP, TAP1, SOX9, MASP2, NOP56, GGA3, IFITM2, MAL, RBL2, ANK1, GC, NPR1, LIM2, RIPK2, OGN, TPP2, NEFM, DEDD,
EPS15, GJA8, TXNL1, CALB2, UBR5, LDHB, DDIT3, ARSH, NPC2, WT1, TLR5, ZNF629, ZNF763, ZNF569, ZNF501, HSD17B10, APAF1, TIA1, LIPA, SULT1A4, ZNF44, HSPA5
